Organism: Drosophila melanogaster
Source: FlyEnrichr library GO Molecular Function 2018
Set type: genes annotated to a Gene Ontology molecular function

Genes (10):
CG17493, CG17760, CG30054, CG31802, cta, Galphaf, Galphai, Galphao, Galphaq, Galphas

Gene set: G-protein beta/gamma-subunit complex binding (GO:0031683)
